acyltransferase activity (GO:0016746)
Mus musculus, miEAA, GO Annotations indirect mature

microRNAs (27):
- mmu-miR-669h-3p
- mmu-miR-344d-3p
- mmu-miR-30e-5p
- mmu-miR-882
- mmu-miR-669k-3p
- mmu-miR-126a-5p
- mmu-miR-10a-5p
- mmu-miR-132-3p
- mmu-miR-410-3p
- mmu-miR-181a-5p
- mmu-miR-324-3p
- mmu-miR-590-3p
- mmu-miR-10b-5p
- mmu-miR-20a-5p
- mmu-miR-665-3p
- mmu-let-7b-5p
- mmu-miR-344e-3p
- mmu-miR-741-3p
- mmu-miR-3105-5p
- mmu-miR-3082-5p
- mmu-miR-17-5p
- mmu-miR-26a-5p
- mmu-miR-124-3p
- mmu-miR-3473a
- mmu-miR-425-5p
- mmu-miR-185-5p
- mmu-miR-875-3p
